microRNA set: A1 adenosine receptor binding (GO:0031686)
Species: Rattus norvegicus
Database: miEAA, GO Annotations indirect mature

microRNAs (2):
rno-miR-133a-3p, rno-miR-17-5p
